# eye development

Organism: Danio rerio
Source: Gene Ontology annotations
Aspect: biological process
Further genes annotated only to more specific terms: 335
Evidence codes: IBA biological aspect of ancestor; IDA direct assay; IEP expression pattern; IGI genetic interaction; IMP mutant phenotype; ISS sequence or structural similarity

The process whose specific outcome is the progression of the eye over time, from its formation to the mature structure. The eye is the organ of sight.

Genes annotated directly (42):
- coro1a (coronin 1A): acts upstream of or within, IMP PMID:22566537
- bbs9 (Bardet-Biedl syndrome 9): acts upstream of or within, IMP PMID:22479622
- sil1 (SIL1 nucleotide exchange factor): acts upstream of or within, IMP PMID:27792754
- tatdn1 (TatD DNase domain containing 1): acts upstream of or within, IMP PMID:23187801
- slc7a14a (solute carrier family 7 member 14a): acts upstream of or within, IMP PMID:24670872
- cactin (cactin): involved in, IMP PMID:20348034
- mapk3 (mitogen-activated protein kinase 3): acts upstream of or within, IMP PMID:22566537
- plxna2 (plexin A2): acts upstream of or within, IMP PMID:29091353
- atoh7 (atonal bHLH transcription factor 7): acts upstream of or within, IMP PMID:14973290
- col15a1b (collagen, type XV, alpha 1b): acts upstream of or within, IMP PMID:20549708
- rnf152 (ring finger protein 152): acts upstream of or within, IMP PMID:29276941
- bicdl1 (BICD family like cargo adaptor 1): involved in, IMP PMID:20360680
- vps39 (VPS39 subunit of HOPS complex): acts upstream of or within, IMP PMID:18077594
- tlcd3ba (TLC domain containing 3Ba): acts upstream of or within, IMP PMID:22566537
- impdh1a (inosine monophosphate dehydrogenase 1a): acts upstream of or within, IMP PMID:25714999
- zdhhc16a (zDHHC palmitoyltransferase 16a): involved in, ISS
- rax (retina and anterior neural fold homeobox): acts upstream of or within, IMP PMID:15183718
- lamc1 (laminin subunit gamma 1): acts upstream of or within, IMP PMID:9007234
- cep290 (centrosomal protein 290): acts upstream of or within, IMP PMID:16682973
- mvp (major vault protein): acts upstream of or within, IMP PMID:22566537
- maza (MYC-associated zinc finger protein a (purine-binding transcription factor)): acts upstream of or within, IMP PMID:22566537
- tmx3a (thioredoxin related transmembrane protein 3a): acts upstream of or within, IMP PMID:20485507
- dmbx1a (diencephalon/mesencephalon homeobox 1a): involved in, IEP PMID:12142024
- sfrp1a (secreted frizzled-related protein 1a): acts upstream of or within, IGI with wnt8a PMID:16854974
- wnt8a (wingless-type MMTV integration site family, member 8a): acts upstream of or within, IDA PMID:16854974; IGI with sfrp5 PMID:16854974; IGI with sfrp1a PMID:16854974
- fzd5 (frizzled class receptor 5): involved in, IMP PMID:26908622
- trnt1 (tRNA nucleotidyl transferase, CCA-adding, 1): acts upstream of or within, IMP PMID:26494905
- pcsk7 (proprotein convertase subtilisin/kexin type 7): acts upstream of or within, IMP PMID:24178295
- axin1 (axin 1): acts upstream of or within, IGI with ZFIN:ZDB-GENO-020715-4 PMID:16854974; IMP PMID:16854974
- lhx5 (LIM homeobox 5): acts upstream of or within, IGI with ZFIN:ZDB-GENO-020715-4 PMID:16854974
- actn2b (actinin, alpha 2b): acts upstream of or within, IMP PMID:22253474
- rab18b (RAB18B, member RAS oncogene family): acts upstream of or within, IMP PMID:21473985 | involved in, IMP PMID:21473985
- cryaa (crystallin, alpha A): acts upstream of or within, IDA PMID:16728471
- mfrp (membrane frizzled-related protein): acts upstream of or within, IMP PMID:28002843
- myb (MYB proto-oncogene, transcription factor): acts upstream of or within, IMP PMID:18667440
- hif1al (hypoxia inducible factor 1 subunit alpha, like): acts upstream of or within, IMP PMID:26765566
- pcdh15b (protocadherin-related 15b): acts upstream of or within, IMP PMID:15634702
- crx (cone-rod homeobox): acts upstream of or within, IMP PMID:15081370
- rbm24a (RNA binding motif protein 24a): acts upstream of or within, IMP PMID:33494192
- sco2 (synthesis of cytochrome C oxidase 2): involved in, ISS
- pax6b (paired box 6b): acts upstream of or within, IMP PMID:18282108
- mab21l2 (mab-21-like 2): acts upstream of or within, IMP PMID:15183718; IMP PMID:33973683 | involved in, ISS

Genes annotated directly: involved in, IBA (4):
- pbx1b (pre-B-cell leukemia homeobox 1b)
- pbx3a (pre-B-cell leukemia homeobox 3a)
- pbx2 (pre-B-cell leukemia homeobox 2)
- meis2a (Meis homeobox 2a)

Identifier: GO:0001654
Parent terms: is a sensory organ development; part of visual system development
Child terms with annotated genes: camera-type eye development (330); eye morphogenesis (165)
